cytoskeletal motor activity (GO:0003774)
Homo sapiens, miEAA, GO Annotations indirect mature

microRNAs (335):
hsa-miR-519d-3p hsa-miR-3689a-3p hsa-miR-193b-3p hsa-miR-4316 hsa-miR-1-3p hsa-miR-5693 hsa-miR-6849-3p hsa-miR-520a-3p hsa-miR-6867-5p hsa-miR-6873-3p hsa-miR-4716-5p hsa-miR-196a-5p hsa-miR-15a-5p hsa-miR-4310 hsa-miR-4775 hsa-miR-125b-5p hsa-miR-4731-5p hsa-miR-6507-5p hsa-miR-4329 hsa-miR-3151-5p hsa-miR-6165 hsa-miR-3934-5p hsa-miR-140-5p hsa-miR-378a-5p hsa-miR-764
hsa-miR-548bb-3p hsa-miR-6731-5p hsa-miR-4700-5p hsa-miR-146a-5p hsa-miR-3125 hsa-miR-516b-3p hsa-miR-4781-3p hsa-miR-1231 hsa-miR-6848-3p hsa-miR-7160-5p hsa-miR-6807-5p hsa-miR-4328 hsa-miR-423-5p hsa-miR-4728-5p hsa-miR-548aw hsa-miR-30c-2-3p hsa-miR-6796-5p hsa-miR-671-5p hsa-miR-6870-5p hsa-miR-548am-3p hsa-miR-450a-1-3p hsa-miR-659-3p hsa-miR-203a-3p hsa-miR-7111-5p hsa-miR-640
hsa-miR-6868-3p hsa-miR-5010-5p hsa-miR-4447 hsa-miR-548d-3p hsa-miR-575 hsa-miR-1294 hsa-miR-4302 hsa-miR-513c-3p hsa-miR-3606-3p hsa-miR-4688 hsa-miR-877-3p hsa-miR-199b-5p hsa-miR-337-3p hsa-miR-4701-5p hsa-miR-5698 hsa-miR-6804-5p hsa-miR-520b-3p hsa-miR-6513-5p hsa-miR-6859-5p hsa-miR-1265 hsa-miR-4745-5p hsa-miR-4801 hsa-miR-625-5p hsa-miR-373-3p hsa-miR-146b-5p
hsa-miR-6814-5p hsa-miR-145-5p hsa-miR-578 hsa-miR-1343-5p hsa-miR-940 hsa-miR-450b-3p hsa-miR-3916 hsa-miR-370-5p hsa-miR-7162-5p hsa-miR-6775-5p hsa-miR-3650 hsa-miR-1185-5p hsa-miR-4719 hsa-let-7b-5p hsa-miR-5187-5p hsa-miR-150-5p hsa-miR-200c-3p hsa-miR-6895-5p hsa-miR-6742-5p hsa-miR-412-3p hsa-miR-520e-3p hsa-miR-7155-3p hsa-miR-6883-5p hsa-miR-6081 hsa-miR-3927-5p
hsa-miR-338-3p hsa-miR-30b-3p hsa-miR-8085 hsa-miR-7155-5p hsa-miR-520g-3p hsa-miR-183-5p hsa-miR-6499-5p hsa-miR-6808-5p hsa-miR-6778-5p hsa-miR-92a-3p hsa-miR-3136-3p hsa-miR-4733-5p hsa-miR-3187-3p hsa-miR-520h hsa-miR-5090 hsa-miR-3689b-3p hsa-let-7f-5p hsa-miR-874-3p hsa-miR-6837-3p hsa-miR-6754-3p hsa-miR-1260b hsa-miR-6089 hsa-let-7a-5p hsa-miR-548aj-3p hsa-miR-548z
hsa-miR-6728-5p hsa-miR-765 hsa-miR-106b-5p hsa-miR-4472 hsa-miR-486-3p hsa-miR-4781-5p hsa-miR-590-3p hsa-miR-155-5p hsa-miR-4786-5p hsa-miR-122-5p hsa-miR-665 hsa-miR-302a-3p hsa-miR-550a-5p hsa-miR-769-3p hsa-miR-6779-5p hsa-miR-4794 hsa-miR-34a-5p hsa-miR-548j-3p hsa-miR-6825-5p hsa-miR-93-5p hsa-miR-7157-5p hsa-miR-24-3p hsa-miR-548ae-3p hsa-miR-550a-3-5p hsa-miR-6893-5p
hsa-miR-4746-3p hsa-miR-4723-5p hsa-miR-6847-3p hsa-miR-588 hsa-miR-1255a hsa-miR-17-5p hsa-miR-1264 hsa-miR-6743-5p hsa-miR-2392 hsa-miR-20a-5p hsa-miR-335-5p hsa-miR-6818-5p hsa-miR-218-5p hsa-miR-3605-5p hsa-miR-5008-5p hsa-miR-548aq-3p hsa-miR-125a-3p hsa-miR-4635 hsa-miR-4649-3p hsa-miR-3913-5p hsa-miR-4676-5p hsa-miR-215-5p hsa-miR-4640-5p hsa-miR-4267 hsa-miR-6811-3p
hsa-miR-490-3p hsa-miR-4745-3p hsa-miR-548s hsa-miR-744-5p hsa-miR-637 hsa-miR-4512 hsa-miR-664a-5p hsa-miR-548ac hsa-miR-199a-5p hsa-miR-4466 hsa-miR-4455 hsa-miR-4524a-3p hsa-miR-4764-5p hsa-miR-5100 hsa-miR-6821-5p hsa-miR-30c-1-3p hsa-miR-3679-5p hsa-miR-1236-3p hsa-miR-192-5p hsa-miR-1273h-5p hsa-miR-3663-5p hsa-miR-3122 hsa-miR-149-5p hsa-miR-7977 hsa-miR-4525
hsa-miR-6799-5p hsa-miR-493-3p hsa-miR-197-3p hsa-miR-4667-5p hsa-miR-6514-3p hsa-miR-302d-3p hsa-miR-574-3p hsa-miR-6788-3p hsa-miR-4690-5p hsa-miR-1271-3p hsa-miR-26b-5p hsa-miR-4755-3p hsa-miR-4768-3p hsa-miR-4481 hsa-miR-6821-3p hsa-miR-1288-5p hsa-miR-550b-2-5p hsa-miR-4478 hsa-miR-302e hsa-miR-103a-3p hsa-miR-500a-5p hsa-miR-6073 hsa-miR-512-3p hsa-miR-4747-5p hsa-miR-516a-3p
hsa-miR-3667-3p hsa-miR-548h-3p hsa-miR-331-3p hsa-miR-6780a-5p hsa-miR-1827 hsa-miR-3692-3p hsa-miR-1910-5p hsa-miR-5589-5p hsa-miR-8070 hsa-miR-2276-3p hsa-miR-4793-3p hsa-miR-6889-3p hsa-miR-4252 hsa-miR-106a-5p hsa-miR-5196-5p hsa-miR-6721-5p hsa-miR-6870-3p hsa-miR-324-5p hsa-miR-491-5p hsa-miR-4453 hsa-miR-4726-5p hsa-miR-6858-3p hsa-miR-887-5p hsa-miR-302c-3p hsa-miR-6817-3p
hsa-miR-4320 hsa-miR-6869-5p hsa-miR-6501-3p hsa-miR-372-3p hsa-miR-29b-2-5p hsa-miR-22-3p hsa-miR-7160-3p hsa-miR-6871-5p hsa-miR-548x-3p hsa-miR-8485 hsa-miR-6785-5p hsa-miR-548ah-3p hsa-miR-6788-5p hsa-miR-4731-3p hsa-miR-202-5p hsa-miR-520c-3p hsa-miR-484 hsa-miR-16-5p hsa-miR-143-3p hsa-miR-2467-3p hsa-miR-2909 hsa-miR-323b-3p hsa-miR-320a-3p hsa-miR-9-5p hsa-miR-6747-3p
hsa-miR-124-3p hsa-miR-520d-3p hsa-miR-4722-5p hsa-miR-7106-5p hsa-miR-6515-3p hsa-miR-324-3p hsa-miR-142-3p hsa-miR-1233-5p hsa-miR-6894-5p hsa-miR-4538 hsa-miR-186-3p hsa-miR-423-3p hsa-miR-296-5p hsa-miR-1538 hsa-miR-3165 hsa-miR-4777-3p hsa-miR-200b-3p hsa-miR-615-3p hsa-miR-214-5p hsa-miR-1976 hsa-miR-20b-5p hsa-miR-652-3p hsa-miR-155-3p hsa-miR-6510-5p hsa-miR-527
hsa-miR-382-3p hsa-miR-513a-3p hsa-miR-873-5p hsa-miR-654-3p hsa-miR-518a-5p hsa-miR-6790-3p hsa-miR-1255b-5p hsa-miR-149-3p hsa-miR-526b-3p hsa-miR-140-3p hsa-miR-1193 hsa-miR-15b-3p hsa-miR-7852-3p hsa-miR-939-5p hsa-miR-4284 hsa-miR-3134 hsa-miR-8089 hsa-miR-1305 hsa-miR-5089-5p hsa-miR-6131 hsa-miR-4435 hsa-miR-3929 hsa-miR-675-5p hsa-miR-4665-5p hsa-miR-1275
hsa-miR-6843-3p hsa-miR-526b-5p hsa-miR-3675-3p hsa-miR-3689c hsa-miR-1296-5p hsa-miR-302b-3p hsa-miR-3914 hsa-miR-4257 hsa-miR-6878-5p hsa-miR-4694-3p
